ABprapaaapa
Caenorhabditis elegans, WormBase anatomy annotations

embryonic cell

Identifier: WBbt:0006633
Parent terms: is a embryonic cell

Genes expressed here (4):
- egl-18 (Putative transcription factor egl-18): WBPaper00004833
- ten-1 (EGF-like domain-containing protein;Teneurin-1;Tox-GHH domain-containing protein): WBPaper00025239
- elt-6 (Transcription factor elt-6): WBPaper00004833
- hcp-3 (Histone H3-like centromeric protein hcp-3): uncertain, WBPaper00005281

Genes expressed here: enriched, WBPaper00061340 (300):
bub-3 hsr-9 B0285.3 hmg-1.2 srw-140 dbd-17 suf-1 attf-2 F45H10.5 cec-5 smu-2 ctf-8 F38G1.3 EEED8.15 Y54G9A.5 blos-9 C27A7.5 fbxb-42 Y94H6A.3 syd-9 ggtb-1 sem-4 Y47H9C.8 eco-1 acs-4
unc-75 fbxb-85 xpc-1 ndc-80 C24H12.1 glc-2 orc-2 snr-3 ani-1 K07A1.15 Y43F8C.16 Y57G11C.22 C11E4.6 F32E10.5 lron-3 mec-3 ZK930.6 Y57G11C.36 unc-61 snpc-3.4 cdh-1 zipt-3 him-18 F41C3.7 cdk-1
degl-1 cutl-6 C06E7.4 dnj-16 sgo-1 unc-86 hmg-1.1 rsa-1 citk-2 div-1 Y11D7A.7 nlp-57 mab-23 F46G11.4 cks-1 ceh-5 rsa-2 C49F5.6 set-3 JC8.4 F47G3.4 B0432.9 rfc-3 gogo-1 fbxa-128
C16C4.17 hst-3.2 W03D8.3 Y69A2AR.32 ric-19 efl-3 air-2 mig-32 srd-4 hil-7 H03G16.5 erg-28 brc-1 C41D11.9 plk-1 smrn-1 C39E9.12 F18C5.10 eor-1 C54E10.6 blos-8 smc-3 F54E4.3 R12H7.4 F33H2.6
unc-33 smc-4 Y69A2AR.28 hmg-11 egl-44 lat-1 B0286.1 csa-1 dpy-28 wrm-1 C24F3.2 Y106G6H.16 cyn-13 mfsd-6 ptrg-1 his-24 spd-5 erh-2 unc-62 cpf-1 unc-7 cnd-1 adt-1 F34D6.1 rba-1
igcm-4 tba-1 rfip-2 cec-4 ZK867.2 noca-1 ssl-1 ZK973.11 brd-1 F44E2.10 T10E9.2 mec-7 T27A1.2 skr-20 fbxb-43 tipn-1 C09G4.4 rpn-11 T28D9.1 W04A8.1 baz-2 citk-1 fbxa-67 ceh-43 hcp-6
bec-1 fbxb-98 mix-1 M01H9.4 top-2 ugt-50 zig-8 hcp-2 egl-13 T09B4.5 F39B2.3 calf-1 C08F1.10 F54E7.9 fbxa-137 kbp-1 apx-1 R02D5.1 W10D9.1 uev-1 cav-1 Y17G9B.8 Y75B8A.23 tiar-2 F52B10.3
mig-13 wdr-37 nop-1 hinf-1 nssp-73 mib-1 F53F8.3 Y71H2AM.6 D1044.7 H01G02.3 mis-12 nmtn-1 mdt-28 F31E3.2 T04D3.5 lst-5 hil-2 cdh-8 lelo-3 egl-46 atf-2 ints-4 Y54G2A.36 ZK688.11 T28B8.1
F58E2.5 cyb-1 C40A11.2 taf-9 F48E3.6 gcna-1 Y44A6C.1 swsn-9 unc-40 cank-26 Y54G2A.44 ZK287.1 sna-2 lem-3 srlf-31 mec-6 ttc-5 akt-1 Y17G9B.11 orc-3 M04F3.5 Y47A7.2 ceh-48 M106.2 set-2
smu-1 pif-1 C09D4.2 htz-1 T28A11.22 F26F4.8 rmh-2 fndc-1 cyk-4 Y34D9A.3 Y45G5AM.7 ccep-135 M106.8 ctsa-1.1 lin-17 R13A5.11 klp-19 AH9.3 F45E4.6 ztf-11 zig-1 F30F8.5 ceh-44 sri-5 casc-3
gpc-2 nhr-59 asp-4 F32D1.3 knl-2 skr-19 hizr-1 tcl-2 mom-5 srh-16 C40A11.6 cdc-25.2 repo-1 kbp-2 fsn-1 C14E2.11 Y75B8A.18 C01G10.9 T02E1.8 sws-1 sea-2 npp-16 kola-3 K01F9.2 lin-5
nex-1 tag-342 Y54E10BL.3 bmk-1 toe-2 skpo-2 enee-1 ZK858.5 myrf-1 C23F12.4 Y44A6C.2 hil-3 zyg-1 C43D7.8 F33G12.6 C30A5.10 C40A11.4 csc-1 capg-2 C42D4.18 Y57G11C.51 Y34D9A.8 bath-38 ceh-16 cmk-1
